# syndecan binding

Organism: Canis lupus familiaris
Source: Gene Ontology annotations
Aspect: molecular function
Evidence codes: IBA biological aspect of ancestor; IEA electronic annotation

Binding to syndecan, an integral membrane proteoglycan (250-300 kDa) associated largely with epithelial cells.

Genes annotated directly (4):
- LOC119877302 (syntenin-1): enables, IBA; IEA
- CHRD (chordin): enables, IEA
- HPSE (heparanase): enables, IEA
- A0A8I3P1R1: enables, IBA; IEA

Identifier: GO:0045545
Parent terms: is a proteoglycan binding
